Phenotype: chemical compound accumulation: increased (polyprenol)
Species: Saccharomyces cerevisiae S288C
Database: Saccharomyces Genome Database phenotype annotations
Parent terms: is a chemical compound accumulation: increased

Genes whose perturbation gives this phenotype (1):
- DFG10 (putative polyprenol reductase): unspecified, homozygous diploid, polyprenol accumulation is corrected by transformation with the human homolog SRD5A3 PMID:20637498
